Organism: Drosophila melanogaster
Source: Alliance of Genome Resources disease annotations
Evidence codes: IEA electronic annotation

Associated genes (1):
- SKIP (Shal K[+] channel interacting protein): implicated via orthology, IEA based on SASH3 (Hsa)

Disease: immunodeficiency 102
A T cell and NK cell immunodeficiency that is characterized by the onset of recurrent sinopulmonary, mucosal, and other infections in early childhood, usually accompanied by refractory autoimmune cytopenias and that has material basis in hemizygous mutation in the SASH3 gene on chromosome Xq26.
Identifier: DOID:0061072
Synonyms: IMD102
Parent terms: is a X-linked recessive disease; is a T cell and NK cell immunodeficiency
